Organism: Homo sapiens
Source: Orphanet rare diseases and associated genes

Associated genes (1):
- GFER (growth factor, augmenter of liver regeneration): disease-causing germline mutation(s), PMID:19409522

Disease: Congenital cataract-progressive muscular hypotonia-hearing loss-developmental delay syndrome
A rare, genetic, mitochondrial myopathy characterized by congenital cataract, progressive muscular hypotonia that particularly affects the lower limbs, reduced deep tendon reflexes, sensorineural hearing loss, global development delay and lactic acidosis. Muscle biopsy reveals reduced complex I, II and IV respiratory chain activity.
Identifier: ORPHA:330054
Parent terms: is a Rare syndromic genetic deafness; is a Mitochondrial oxidative phosphorylation disorder due to nuclear DNA anomalies; is a Mitochondrial myopathy; is a Rare syndromic intellectual disability without multiple congenital anomalies/dysmorphic syndrome; is a Syndromic genetic cataract; is a Syndromic cataract
